Disease: Invasive Carcinoma
Species: Homo sapiens
Database: DisGeNET, all sources
UMLS: C1334274
Class: Neoplastic Process

Score 0.1 to 0.3 (2):
ERBB2 TP53

Score below 0.1, mostly text-mined (171):
CDKN2A, PDXP, CTNNB1, PIK3CA, PTEN, CCND1, BRCA1, CALR, EGFR, ESR1, H2AX, SMAD4, MUC1, TRIM21, CD34, DUSP6, ERBB3, EZH2, GNAS, HGD, KRAS, LMNA, MKI67, MLH1, MUC5AC,
MYC, PCNA, PTGS2, SDC1, SNAI2, TBX3, RASSF1, MIB1, MIR375, H3P10, AGT, AGTR1, AIC, AKT1, APC, BMI1, BNIP3, BRAF, CD3D, CD3E, CD247, CDH1, CDH13, CDKN1A, CDKN1B,
CEACAM5, CHEK1, CISH, TPP1, COL11A1, KLF6, CSF3, DUSP4, EGF, EPHB4, ERG, ESR2, FGF7, FGFR1, FHIT, FN1, FYN, GRB7, CXCL1, GSN, GTF2H2, IGF1, IGF1R, CXCR2, CD82,
KPNA2, KRT14, KRT19, MDM2, MET, MMP2, MMP3, MMP7, MMP8, MMP9, MMP11, MPG, MUC2, MUC6, NEDD9, NEU1, NOS1, NOS2, NOTCH1, PEBP1, SERPINF1, PIK3CB, PIK3CD, PIK3CG, PLAU,
PLG, PML, MAPK1, PRL, KLK10, RAP1GAP, RARA, REN, S100A7, S100A10, SFRP5, FSCN1, SOX2, SRC, STAT1, STAT5A, STAT5B, AURKA, TERC, TERF1, TERF2, TGFBR2, KLF10, TNF, TP53BP1,
TWIST1, VEGFA, EZR, VIM, YES1, ZAP70, LEPQTL1, SLC7A5, SLC43A1, LGR5, DYNLL1, BECN1, NEURL1, CD163, TBPL1, IP6K1, IFI44, PDPN, CELF2, HPSE, RAB40B, COPS5, CBX3, RUFY3, MAST2,
NCSTN, CBX5, PDCD4, EEF2K, ADGRE2, IP6K2, SLC12A9, RAPH1, WDR77, LINC00310, OCIAD2, CKS1BP7, MACC1, MIR126, MIR139, MIR155, MIR203A, MIR21, MIR29C, MIR20B, H3P33
